GO term: dUTP diphosphatase activity
Species: Mus musculus
Database: Gene Ontology annotations
Description: Catalysis of the reaction: dUTP + H2O = dUMP + H+ + diphosphate.
Identifier: GO:0004170
Synonyms: dUTP pyrophosphatase activity
Parent terms: is a nucleoside triphosphate diphosphatase activity
Aspect: molecular function
Evidence codes: IBA biological aspect of ancestor; IEA electronic annotation; ISO sequence orthology; ISS sequence or structural similarity

Genes annotated directly (1):
- Dut (deoxyuridine triphosphatase): enables, IEA; ISS; IBA; ISO; 1 more
